rough endoplasmic reticulum lumen
Sus scrofa, Gene Ontology annotations

The volume enclosed by the membranes of the rough endoplasmic reticulum.

Identifier: GO:0048237
Synonyms: RER lumen; rough ER lumen
Parent terms: is a endoplasmic reticulum lumen; part of rough endoplasmic reticulum
Aspect: cellular component
Evidence codes: IBA biological aspect of ancestor; IEA electronic annotation

Genes annotated directly (1):
- LRPAP1 (LDL receptor related protein associated protein 1): is active in, IBA | located in, IEA
